# glycine biosynthesis III

Organism: Mus musculus
Source: MouseCyc, ConsensusPathDB

Genes (2):
Agxt2 Agxt
